Organism: Homo sapiens
Source: MSigDB 2026.2.Hs, GO biological process

Members (31):
ABI3 NUMB LYPLA1 LRRC15 MEST WNK4 TMEM59 SFN PPP2R5A WNK1 ALDH7A1 LGALS13 RSC1A1 MRAP PICALM MRAP2 PID1 PKDCC CLTC CSK AP2M1 TGFB1 DAB2 WNK3 PPFIA1
RHOQ BCL2L1 ANXA13 TMBIM1 LYPLAL1 GBP1

Gene set: GOBP_NEGATIVE_REGULATION_OF_PROTEIN_LOCALIZATION_TO_PLASMA_MEMBRANE
negative regulation of protein localization to plasma membrane
Exact source: GO:1903077
